Organism: Macaca mulatta
Source: Gene Ontology annotations
Aspect: molecular function
Further genes annotated only to more specific terms: 635
Evidence codes: IBA biological aspect of ancestor; IEA electronic annotation

Genes annotated directly (6):
- ENTPD1 (ectonucleoside triphosphate diphosphohydrolase 1): enables, IBA
- ENTPD2 (ectonucleoside triphosphate diphosphohydrolase 2): enables, IEA; IBA
- ENTPD3 (ectonucleoside triphosphate diphosphohydrolase 3): enables, IEA; IBA
- ENTPD4 (ectonucleoside triphosphate diphosphohydrolase 4): enables, IEA; IBA
- ENTPD7 (ectonucleoside triphosphate diphosphohydrolase 7): enables, IBA; IEA
- ENTPD8 (ectonucleoside triphosphate diphosphohydrolase 8): enables, IBA; IEA

Genes annotated directly: enables, IEA (8):
DDX3X SMPDL3A RHOT1 RHOT2 DHX29 ABCE1 DDX20 NTPCR

GO term: ribonucleoside triphosphate phosphatase activity
Catalysis of the reaction: a ribonucleoside triphosphate + H2O = a ribonucleoside diphosphate + H+ + phosphate.
Identifier: GO:0017111
Synonyms: NTPase activity
Parent terms: is a pyrophosphatase activity
Child terms with annotated genes: GTPase activity (336); ATP hydrolysis activity (315); CTPase activity (4)
